Organism: Homo sapiens
Source: Human Reference Atlas ASCT+B tables
Organ: allen brain
References: Bakken, Trygve E et al. 2021. “Comparative Cellular Analysis of Motor Cortex in Human, Marmoset and Mouse.” Nature 598 (7879): 111–19. https://doi.org/10.1038/s41586-021-03465-8.; https://doi.org/10.1038/s41586-021-03465-8

Gene markers (3):
- GALNT10 (polypeptide N-acetylgalactosaminyltransferase 10)
- LINC01411 (long independently transcribed non-coding RNA 1411)
- LOC105373454 (uncharacterized LOC105373454)

Cell type: Inh L3-6 VIP UG0898H09, allen brain
Located in: Primary motor cortex
